Organism: Homo sapiens
Source: Enrichr library Elsevier Pathway Collection
Set type: genes taking part in a curated pathway
Resource: http://www.transgene.ru/disease-pathways/

Genes (19):
TNFRSF10A, DFFB, TNF, BAX, CASP3, TNFSF10, FAS, DFFA, CASP6, FASLG, CASP8, TNFRSF1A, BID, CYCS, CASP7, CASP9, FADD, TNFRSF10B, TRADD

Set: Apoptosis of Myocyte
